NAD+ nucleosidase activity, cyclic ADP-ribose generating
Xenopus tropicalis, Gene Ontology annotations

Catalysis of the reaction: NAD+ + H2O = ADP-D-ribose + nicotinamide + H+, in a two step reaction: first an ADP-ribosyl cyclase reaction to synthesise cyclic ADP-ribose, followed by a cyclic ADP-ribose hydrolase reaction to generate (linear) ADP-ribose.

Identifier: GO:0061809
Synonyms: ADP-ribosyl cyclase/cyclic ADP-ribose hydrolase
Parent terms: is a hydrolase activity, hydrolyzing N-glycosyl compounds
Aspect: molecular function
Evidence codes: IBA biological aspect of ancestor; IEA electronic annotation

Genes annotated directly (3):
- bst1 (bone marrow stromal cell antigen 1): enables, IBA
- cd38 (CD38 molecule): enables, IEA
- sarm1 (sterile alpha and TIR motif containing 1): enables, IEA
